# PD182008

Organism: Homo sapiens
Source: Probes & Drugs

Targets (4):
- ESR2 (estrogen receptor 2): biochemical pActivity 8.37
- ESRRA (estrogen related receptor alpha): biochemical pActivity 8.37
- ESRRB (estrogen related receptor beta): biochemical pActivity 6.67
- ESR1 (estrogen receptor 1): biochemical pActivity 6.67
